# pas-6

Organism: Caenorhabditis elegans
Source: WormEnrichr library PPI Hubs BioGRID 2018
Set type: interaction partners of the named gene

Genes (11):
- pas-7 (Proteasome subunit alpha type-3)
- vab-23 (C4H2-type domain-containing protein)
- pas-2 (Proteasome subunit alpha type-2)
- mthf-1 (putative methylenetetrahydrofolate reductase (NADPH))
- thum-1 (THUMP domain-containing protein)
- F09E5.7 (PI31_Prot_N domain-containing protein)
- pas-1 (Proteasome subunit alpha type-6)
- eif-2Balpha (Translation initiation factor eIF2B subunit alpha)
- kel-8 (BACK domain-containing protein;BTB domain-containing protein;Kelch-like protein 8)
- Y39G10AR.15 (DUF5523 domain-containing protein)
- brp-1 (uncharacterized protein)
